GO term: farnesyl diphosphate metabolic process
Species: Xenopus laevis
Database: Gene Ontology annotations
Description: The chemical reactions and pathways involving farnesyl diphosphate, an intermediate in carotenoid, sesquiterpene, squalene and sterol biosynthesis, as well as a substrate in protein farnesylation.
Identifier: GO:0045338
Synonyms: farnesyl diphosphate metabolism
Parent terms: is a phospholipid metabolic process; is a terpenoid metabolic process
Aspect: biological process
Evidence codes: IEA electronic annotation

Genes annotated directly (2):
- fdft1.L (farnesyl-diphosphate farnesyltransferase 1 L homeolog): acts upstream of or within, IEA
- fdft1.S (farnesyl-diphosphate farnesyltransferase 1 S homeolog): acts upstream of or within, IEA
